Osteolysis Hereditary Multicentric
Homo sapiens, Rat Genome Database disease ontology annotations

Identifier: DOID:9006569
Synonyms: Al-Aqeel Sewairi syndrome; MMP2-RELATED CONDITION; MMP2-RELATED DISORDERS; MONA; Multicentric Osteolysis, Nodulosis, and Arthropathy; MULTICENTRIC OSTEOLYSIS-NODULOSIS-ARTHROPATHY (MONA) SPECTRUM DISORDERS
Parent terms: is a Osteolysis
Child terms with annotated genes: multicentric carpotarsal osteolysis syndrome (1)
Evidence codes: EXP inferred from experiment; IAGP association of genotype and phenotype

Genes annotated directly (2):
- LPCAT2 (lysophosphatidylcholine acyltransferase 2): IAGP from ClinVar
- MMP2 (matrix metallopeptidase 2): EXP from CTD PMID:17400654; IAGP from ClinVar; IAGP from OMIM; 6 more

Further genes annotated to more specific terms (1):
MAFB
